Disease: pontocerebellar hypoplasia type 4
Species: Mus musculus
Database: Alliance of Genome Resources disease annotations
Description: A pontocerebellar hypoplasia that is characterized by progressive microcephaly, hypertonia, myoclonus, seizure and early lethality, has material basis in autosomal recessive inheritance of mutation in the TSEN54 gene.
Identifier: DOID:0060273
Synonyms: fatal infantile encephalopathy with olivopontocerebellar hypoplasia; olivopontocerebellar hypoplasia lethal type; PCH4; Young McKeever Squier syndrome
Parent terms: is a pontocerebellar hypoplasia
Evidence codes: IEA electronic annotation

Associated genes (1):
- Tsen54 (tRNA splicing endonuclease subunit 54): implicated via orthology, IEA based on TSEN54 (Hsa), Tsen54 (Dme)
